RTP1 (Homo sapiens): relations recorded in curated interaction databases

RTP1 interacts with B4GALT6 (BioGRID) [PMID 33961781].